synaptic vesicle maturation
Xenopus tropicalis, Gene Ontology annotations

Steps required to form an initiated synaptic vesicle into a fully formed and transmissible synaptic vesicle.

Identifier: GO:0016188
Parent terms: is a vesicle organization; is a developmental maturation
Child terms with annotated genes: synaptic vesicle lumen acidification (4)
Aspect: biological process
Evidence codes: IBA biological aspect of ancestor

Genes annotated directly: involved in, IBA (4):
- LOC116412032
- zdhhc15 (zinc finger DHHC-type containing 15)
- zdhhc2 (zinc finger DHHC-type containing 2)
- zdhhc20 (zinc finger, DHHC-type containing 2)

Further genes annotated to more specific terms (4):
atp6v1g1 atp6v1g2 atp6v1g3 atp6v1h
